Organism: Homo sapiens
Source: Gene Ontology annotations
Aspect: molecular function
Evidence codes: IBA biological aspect of ancestor; IDA direct assay; IEA electronic annotation; IPI physical interaction; ISS sequence or structural similarity; TAS traceable author statement

Genes annotated directly (35):
- ABL1: enables, IPI with PRKCD (part of cellular response to hydrogen peroxide) PMID:10713049
- ADAM9 (ADAM metallopeptidase domain 9): enables, ISS PMID:8647900
- ADCY4 (adenylate cyclase 4): enables, IDA PMID:17081159
- ADCY6 (adenylate cyclase 6): enables, IDA PMID:17081159
- AVPR1A (arginine vasopressin receptor 1A): enables, TAS PMID:10858434; IEA
- AVPR1B (arginine vasopressin receptor 1B): enables, TAS PMID:10858434; IEA
- CAVIN2 (caveolae associated protein 2): enables, IBA
- CAVIN3 (caveolae associated protein 3): enables, IBA; IEA
- CCDC88A (coiled-coil and HOOK domain protein 88A): enables, IPI with PRKCQ PMID:23509302
- DSP (desmoplakin): enables, IPI with UniProtKB:P04409 PMID:18474624
- GRK5: enables, TAS PMID:9813065
- HDAC5 (histone deacetylase 5): enables, IPI with PKN1 PMID:20188095
- HDAC7 (histone deacetylase 7): enables, IPI with PKN1 PMID:20188095
- HDAC9 (histone deacetylase 9): enables, IPI with PKN1 PMID:20188095
- HINT1 (histidine triad nucleotide binding protein 1): enables, TAS PMID:9770345
- IRS1 (insulin receptor substrate 1): enables, ISS
- ITGAV (integrin subunit alpha V): contributes to, ISS; IEA
- NELL1 (neural EGFL like 1): enables, IBA
- NELL2 (neural EGFL like 2): enables, IBA
- PDLIM5 (PDZ and LIM domain 5): enables, ISS
- PICK1 (protein interacting with PRKCA 1): enables, ISS; IBA
- PKN1: enables, IPI with PRKCB PMID:20228790
- PKP2 (plakophilin 2): enables, IPI with UniProtKB:P04409 PMID:18474624
- PLEK (pleckstrin): enables, IDA PMID:8615792
- PRKCB: enables, IPI with PKN1 PMID:20228790
- PRKCSH (PRKCSH beta subunit of glucosidase II): enables, IPI with PRKCZ PMID:15707389
- PRKD2: enables, IPI with PRKCD PMID:28428613
- RACK1: enables, IDA PMID:11279199; IBA
- SQSTM1 (sequestosome 1): enables, IPI with PRKCI PMID:14676191; IBA; IEA
- TIRAP (TIR domain containing adaptor protein): enables, IPI with UniProtKB:P09215 PMID:17161867
- TOP2A (DNA topoisomerase II alpha): enables, IPI with PRKCD PMID:16611985
- TWF2 (twinfilin actin binding protein 2): enables, IPI with UniProtKB:P09217 PMID:10406962
- UGT1A10 (UDP glucuronosyltransferase family 1 member A10): enables, IPI with PRKCA (part of xenobiotic catabolic process; part of toxin catabolic process) PMID:18556656
- UGT1A7 (UDP glucuronosyltransferase family 1 member A7): enables, IPI with PRKCE (part of xenobiotic catabolic process; part of toxin catabolic process) PMID:18556656
- YWHAG (tyrosine 3-monooxygenase/tryptophan 5-monooxygenase activation protein gamma): enables, IPI with RAF1 PMID:10433554; IBA

Genes annotated directly: enables, IEA (10):
- PRKD1
- MARCKS
- FEZ1 (fasciculation and elongation protein zeta 1)
- ITGB3 (integrin subunit beta 3)
- SRSF2 (serine and arginine rich splicing factor 2)
- LDB3 (LIM domain binding 3)
- GLRX3 (glutaredoxin 3)
- C1QBP (complement C1q binding protein)
- TDG (thymine DNA glycosylase)
- SDC4 (syndecan 4)

Genes annotated directly: enables, ISS; IEA (5):
- DACT1 (dishevelled binding antagonist of beta catenin 1)
- TRPV4 (transient receptor potential cation channel subfamily V member 4)
- DACT2 (dishevelled binding antagonist of beta catenin 2)
- DACT3 (dishevelled binding antagonist of beta catenin 3)
- HSPB1 (heat shock protein family B (small) member 1)

GO term: protein kinase C binding
Binding to protein kinase C.
Identifier: GO:0005080
Synonyms: PKC alpha binding; PKC binding; PKC delta binding; PKC eta binding
Parent terms: is a protein kinase binding
